Organism: Homo sapiens
Source: miEAA, GO Annotations indirect mature

microRNAs (58):
- hsa-miR-1-3p
- hsa-miR-10b-5p
- hsa-miR-124-3p
- hsa-miR-1277-5p
- hsa-miR-148a-3p
- hsa-miR-149-3p
- hsa-miR-152-3p
- hsa-miR-16-5p
- hsa-miR-181a-5p
- hsa-miR-185-3p
- hsa-miR-186-5p
- hsa-miR-1908-5p
- hsa-miR-190a-3p
- hsa-miR-196a-5p
- hsa-miR-206
- hsa-miR-218-5p
- hsa-miR-223-3p
- hsa-miR-26a-5p
- hsa-miR-3145-3p
- hsa-miR-3154
- hsa-miR-3163
- hsa-miR-3179
- hsa-miR-320a-3p
- hsa-miR-331-3p
- hsa-miR-335-5p
- hsa-miR-338-3p
- hsa-miR-338-5p
- hsa-miR-369-3p
- hsa-miR-374a-5p
- hsa-miR-374b-5p
- hsa-miR-374c-5p
- hsa-miR-3937
- hsa-miR-4434
- hsa-miR-4516
- hsa-miR-4656
- hsa-miR-4706
- hsa-miR-4728-5p
- hsa-miR-4749-5p
- hsa-miR-4755-3p
- hsa-miR-486-5p
- hsa-miR-5011-5p
- hsa-miR-5692b
- hsa-miR-5692c
- hsa-miR-5703
- hsa-miR-6083
- hsa-miR-6085
- hsa-miR-655-3p
- hsa-miR-656-3p
- hsa-miR-663a
- hsa-miR-6770-5p
- hsa-miR-6777-5p
- hsa-miR-6785-5p
- hsa-miR-6787-5p
- hsa-miR-6813-5p
- hsa-miR-6878-5p
- hsa-miR-6883-5p
- hsa-miR-6889-5p
- hsa-miR-9-5p

microRNA set: sympathetic neuron projection extension (GO:0097490)
